Gene list: 18786252-Table4
Species: Homo sapiens
Database: Harmonizome dataset GeneSigDB Published Gene Signatures
Study: PMID:18786252
Link: http://genesigdb.org/genesigdb/signaturedetail.jsp?signatureId=18786252-Table4
Set type: PubMedID
Association: gene-PubMedID associations by PubMedID of publication reporting gene signature
Measurement: association by data aggregation

Genes (26):
BIRC5, BRCA2, CCNA2, CCNB1, CCNB2, CCNE1, CCNE2, CDC20, CDC25A, CDC45, CDC6, CDK1, CDKN2A, CHEK1, CKS1B, CKS2, E2F1, GTSE1, KPNA2, MAD2L1, MCM2, MCM4, MCM5, MCM6, MKI67,
RAD51
